# congenital disorder of glycosylation type IIj

Organism: Homo sapiens
Source: Rat Genome Database disease ontology annotations
Evidence codes: IAGP association of genotype and phenotype

A congenital disorder of glycosylation type II that has material basis in an autosomal recessive mutation of the COG4 gene on chromosome 16q22.1.

Genes annotated directly (1):
- COG4 (component of oligomeric golgi complex 4): IAGP from ClinVar; IAGP from OMIM; IAGP from ClinVar PMID:21185756; 2 more

Identifier: DOID:0070262
Synonyms: carbohydrate deficient glycoprotein syndrome type IIj; CDG2J; CDG IIj; CDGIIj; CDG syndrome type IIj; COG4-CDG
Parent terms: is a congenital disorder of glycosylation type II; is a autosomal recessive disease
